Cnot6l (CCR4-NOT transcription complex, subunit 6-like)
Mus musculus, RegNetwork

Targets (14):
- Cnot1 (CCR4-NOT transcription complex, subunit 1)
- Cnot10 (CCR4-NOT transcription complex, subunit 10)
- Cnot11 (CCR4-NOT transcription complex, subunit 11)
- Cnot12 (CCR4-NOT transcription complex subunit 12)
- Cnot2 (CCR4-NOT transcription complex, subunit 2)
- Cnot3 (CCR4-NOT transcription complex, subunit 3)
- Cnot4 (CCR4-NOT transcription complex, subunit 4)
- Cnot7 (CCR4-NOT transcription complex, subunit 7)
- Cnot8 (CCR4-NOT transcription complex, subunit 8)
- Cnot9 (CCR4-NOT transcription complex, subunit 9)
- Eif4e (eukaryotic translation initiation factor 4E)
- Eif4g1 (eukaryotic translation initiation factor 4, gamma 1)
- Nanos2 (nanos C2HC-type zinc finger 2)
- Pabpc1 (poly(A) binding protein, cytoplasmic 1)
